GO term: acetylglucosaminyltransferase activity
Species: Escherichia coli K-12
Database: Gene Ontology annotations
Description: Catalysis of the transfer of an N-acetylglucosaminyl residue from UDP-N-acetyl-glucosamine to a sugar.
Identifier: GO:0008375
Synonyms: GlcNAc transferase activity
Parent terms: is a UDP-glycosyltransferase activity; is a hexosyltransferase activity
Child terms with annotated genes: undecaprenyldiphospho-muramoylpentapeptide beta-N-acetylglucosaminyltransferase activity (1); UDP-N-acetyl-D-glucosamine:N-acetylmuramoyl-L-alanyl-D-glutamyl-meso-2,6-diaminopimelyl-D-alanyl-D-alanine-diphosphoundecaprenol 4-beta-N-acetylglucosaminlytransferase activity (1)
Aspect: molecular function
Evidence codes: IDA direct assay; IEA electronic annotation; IMP mutant phenotype; RCA reviewed computational analysis

Genes annotated directly (1):
- pgaC (poly-N-acetyl-D-glucosamine synthase subunit PgaC): enables, IMP PMID:18359807; IEA; RCA PMID:15090514

Complexes and other annotated entities (1):
- pgaCD beta-glycosyltransferase complex: enables, IDA PMID:23202856

Further genes annotated to more specific terms (1):
murG
